Organism: Saccharomyces cerevisiae
Source: YeastEnrichr library GO Biological Process 2018
Set type: genes annotated to a Gene Ontology biological process

Genes (26):
POL31, RFC1, MCM6, MCM3, PRI1, RFC5, TOP1, POL12, RFC4, DPB3, PRI2, MCM2, MCM10, POL32, MCM4, POL2, MCM7, POL1, HCS1, POL30, TOP2, DPB4, DNA2, CDC9, RFC2,
RFC3

Set: DNA strand elongation involved in DNA replication (GO:0006271)
